Organism: Gallus gallus
Source: Gene Ontology annotations
Aspect: cellular component
Evidence codes: IEA electronic annotation

Genes annotated directly (2):
- A0A8V0XF68: part of, IEA
- IMMP2L: part of, IEA

GO term: mitochondrial inner membrane peptidase complex
Protease complex of the mitochondrial inner membrane, consisting of at least two subunits, involved in processing of both nuclear- and mitochondrially-encoded proteins targeted to the intermembrane space.
Identifier: GO:0042720
Synonyms: mitochondrion inner membrane peptidase complex
Parent terms: is a inner mitochondrial membrane protein complex; is a serine-type endopeptidase complex
